# Noninflammatory disorders of vagina

Organism: Homo sapiens
Source: Enrichr library PheWeb 2019
Set type: genes mapped to variants associated with a trait
Resource: http://pheweb.sph.umich.edu/

Genes (19):
ADGRD2 ANXA13 ATP6V0D2 CAVIN4 CNTN5 CXCL5 EMSY HIVEP3 LRRC52 MED15 NTM RBFOX2 RLIG1 SILC1 SLCO4C1 SNRPB2 ST8SIA4 TRPC6 YTHDF3
